# abnormal spleen white pulp morphology

Organism: Mus musculus (genes given as human orthologs)
Source: Harmonizome dataset MPO Gene-Phenotype Associations
Set type: phenotype
Association: gene-phenotype associations from phenotyping studies of knockout mice
Measurement: association by various assays depending on phenotype

any structural anomaly of the parenchymatous tissue of the spleen that surrounds splenic blood vessels, consists of compact masses of lymphatic cells and is where foreign material removed from the blood is used to initiate an immune reaction that results in the production of antibodies (Mammalian Phenotype Ontology, MP_0002357)

Genes (234):
NFKBID BANK1 IL2RB VHL FEN1 JAK3 BCL3 SH2D1A ABL1 IKZF3 TNF PI16 BCL2L11 BCL10 MEFV ARID3A JAK2 TNFSF13B CD79A RELA HPRT1 SEMA4D TRIP10 REL CEBPB
TRADD CYLD DOCK2 PKN1 LAMP2 FOS RGS13 PCSK1 TLR8 IL2RG WAS PTPN2 DIDO1 AKAP13 FADS2 MAP3K14 PICALM CD84 CTSD MTOR ASXL1 ABCC4 PGAP3 ABCC10 CDKN2A
TYROBP NKX2-3 GALNT1 TGFBR3 MALT1 FZD9 PRKCZ TWSG1 SPIB PFDN1 GIMAP1-GIMAP5 TLR7 VAV2 PRF1 IGHM ICOSLG NOTCH2 DCC CXCR4 ALOX15 FLI1 BLNK PTPRJ SPPL2A SH3BP2
CXCL13 FAS TRAF2 SYK NCOA3 CCR7 ASL SELL CDKN1C FOXP3 IL21 TERC GAPT S1PR2 ICOS INCA1 RRM2B TCIRG1 MYBL1 ARHGAP1 MAPKAPK2 BCL6 SLC37A4 GPC3 CD86
TRAF6 LTBR DIAPH1 STK4 TNFRSF11A TTC7A XRCC6 DCK ACKR3 TNFSF13 SHARPIN DTX1 TRAF3IP2 RAG2 APCS PTPN22 DOCK8 DLK1 MYB FLT3 TP53 NPM1 UNC93B1 C3 MARCO
C4A MAML1 APOE LYN DEF6 SIGLEC1 TNFRSF1A NFATC2 C5AR1 IFNG CDKN2B LAX1 EPS15 GABPB2 DCLRE1C MITF PTPRC CD28 CDKN2C LTB B3GNT5 SH2D3C CR2 TREX1 CDH17
SGPL1 RECQL4 BIRC3 TNFSF11 TIPE2 CD72 MFGE8 AHR ST6GAL1 TOM1L2 PRKDC ZEB1 POU2AF1 NPY1R DKC1 HAX1 TNFRSF21 MXI1 MFNG COMMD3-BMI1 NFKBIA PPT2 GIT2 GATA1 ARHGEF1
NFKB1 AIRE CD22 IKZF1 PIK3CD SOCS1 RGS1 NEDD9 ZFPM1 CD19 BTK TNIP1 ITFG2 PARP14 FCMR SASH3 BACH2 SLC4A4 PNP LAIR1 CD37 ESR1 CD40LG MAD2L1 LAT
RRAS2 E2F2 TNFRSF13B CACYBP GNB1L NFKBIB CD40 TNFRSF13C TBXT CXCR2 MIR155 BCL2 CD79B FCAMR SCARF1 HLA-DQB1 POLB BECN1 IRF8 CXCR5 TWIST2 SFN GON4L LTA NFKB2
IRF4 BUB1B STEAP3 RELB PRKCD IFNB1 BHLHE40 SIAE MARK2

Link: http://www.informatics.jax.org/searches/Phat.cgi?id=MP:0002357
